THAP8 (THAP domain containing 8)
Homo sapiens, ChEA3, GTEx co-expression library

Content: the 300 genes whose expression follows the factor's most closely across GTEx samples

Co-expressed genes (299):
STX8 PLEKHO1 SVBP DCP1B SAE1 DPF2 ZNF174 SNUPN VCF2 SNAPC2 NSMCE1 ZC3H10 RTF2 C1orf50 VIPAS39 RANBP3 UBL7 PLA2G2C CAPZB TACR2 SYNM RPP21 ZNF688 MAF1 SMTN
ESS2 TSR3 AP1M1 BOLA1 JOSD2 VPS72 ENTREP3 CUEDC2 WASHC3 SLC11A2 SAXO6 RANGRF BAG2 ENOX1 RNF167 ZFAND3 THAP3 ANAPC15 RPUSD3 NDE1 TSSC4 ZMAT5 PGM5 AGPAT1 LSM10
RAP1A GID4 MCRIP1 HIRIP3 THOC5 CDPF1 LENG1 IGHMBP2 PPP2R3C LZIC FOXP2 GGPS1 HSPA2 TTC19 CCDC69 ZNF668 C11orf68 GPANK1 PSMD4 HS1BP3 HDGFL2 ANKRD27 PIAS4 NUDT1 MYO5C
MRPL43 KATNAL1 RRP8 CZIB IAH1 TSPAN2 SAP30 NRP2 HAND2 THAP11 C7orf25 ACTG2 OSER1-DT CWC27 MBD5 CDC34 REEP1 KCNMB1 NT5M MAP2K5 MON1A ZNF511 C9orf40 AP1S2 PDRG1
CTNNBL1 SNX15 ASH2L MYLK KLHL23 CEP63 KCNQ4 ACTR1A WDCP NT5DC3 SVIL HDAC4 GEMIN6 SPOP PAF1 FBXL20 CCDC127 TAF12 TOX TAB1 R3HCC1 GYG1 PDCL3 MOB2 TZMP1
RNF216P1 FNBP1L CNN1 CDC50B EXOSC4 SNAP29 DES PRIMA1 MRGPRF KCNMA1 PDZRN4 HIKESHI THAP1 UBE2L3 DNTTIP1 NME4 COA8 MARCHF6 TCEANC2 HAND2-AS1 PDLIM7 MARCHF2 ZNF768 TTLL11 SAC3D1
TECPR2 RGS10 NTSR1 MYH11 PPP1R11 FNBP1 COPS6 FBXL22 SCNM1 RNF216 FAM89B PDCD7 HOXB-AS3 SGF29 VPS33A NKX3-2 FOXF2 MAB21L2 TRMT1L BMP3 ANAPC11 ZNF71 PSMC3IP CCDC124 EML1
F11R ELOB TSPAN13 PLXNB3 CAMK2G SEMA3A RBM38 JPH2 DIP2C POMZP3 TAB2 SMARCAL1 BTC PTBP2 CACNA1H RNF34 LINC01581 USP3-AS1 ODF2L LYRM1 SNF8 TTI2 BABAM1 TDRD7 LIMS2
EPHA7 NSUN5 FAM178B FAM53C ARIH2OS OGT FBXO30 RABGEF1 TBC1D1 ILK ARHGEF12 MRPL10 WDTC1 ANTXR2 ATP2B4 PPP1R12C ZDHHC4 C19orf44 ZKSCAN5 MORN5 EHBP1 TADA3 RGMA FUZ CCDC167
HEATR5B OSGIN2 SLC44A3-AS1 HARBI1 SGCB RNF20 SLC2A8 RNF216-IT1 LBR CIDECP1 BRK1 PTGS1 SSNA1 TRAPPC5 HACD4 PDE6D TIPE1 HOXB4 NUDT2 ZNF341 STON1-GTF2A1L LRATD2 NAIF1 C10orf143 UBE2R2
MAD2L2 PGAP3 SDAD1P1 CHMP4A SRSF2 CHCHD4 ZNF433-AS1 TOB1-AS1 UBXN4 MTNAP1 TLK2 LYRM4-AS1 FENDRR HAND1 EHBP1L1 RAD51D ARHGAP8 UBXN10 SHARPIN HOXB2 ROR2 ST3GAL3 CCNL1 SUPT4H1 LINC02268
SNX27 ZNF407 ZEB1 HTRA2 GJC1 PHF19 GTF2A1L TMEM41B PCDH1 SYNPO2 MAPKAP1 AARD GDE1 HOXA4 SLC30A7 PIP4P2 LSM2 POLR2E TGFB1I1 PDZRN3 RPTOR AFDN CORO1C CEP104
